DNAAF9 (Homo sapiens): relations recorded in curated interaction databases

DNAAF9 interacts with ABHD10 (DIP) [PMID 26455799]; AIFM1 (DIP) [PMID 26455799]; ARL2BP (DIP) [PMID 26455799]; ARL3 (IntAct/DIP/BioGRID) [PMID 26455799, 33961781]; ARPIN (BioGRID) [PMID 35831314]; CFAP36 (DIP) [PMID 26455799]; CTIF (BioGRID) [PMID 35831314]; HS1BP3 (BioGRID) [PMID 33961781]; HSP90AA1 (BioGRID) [PMID 22939624]; HSP90AB1 (IntAct) [PMID 22939624]; MNAT1 (BioGRID) [PMID 35831314]; NXF1 (BioGRID) [PMID 22658674]; PDE6D (DIP) [PMID 26455799]; RPL23 (DIP) [PMID 26455799]; RPS27A (DIP) [PMID 26455799]; TIAM1 (IntAct) [PMID 35914814]; UBA52 (DIP) [PMID 26455799]; UBB (DIP) [PMID 26455799]; UBC (DIP) [PMID 26455799]; UNC119 (DIP) [PMID 26455799]; UNC119B (DIP) [PMID 26455799]; YWHAB (DIP) [PMID 26455799]; YWHAG (DIP) [PMID 26455799]; YWHAH (DIP) [PMID 26455799]; YWHAQ (DIP) [PMID 26455799].
DNAAF9 interacts with YWHAZ (DIP) [PMID 26455799].